Compound: COBIMETINIB
Species: Homo sapiens
Database: Probes & Drugs

Targets (16):
- ACTR3 (actin related protein 3): biochemical pActivity 7.36
- ADRA1A (adrenoceptor alpha 1A): cellular pActivity 4.87
- BRAF (B-Raf proto-oncogene, serine/threonine kinase): cellular pActivity 8.74
- CHRM1 (cholinergic receptor muscarinic 1): cellular pActivity 4.76
- CHRM2 (cholinergic receptor muscarinic 2): biochemical pActivity 4.86
- DRD1 (dopamine receptor D1): biochemical pActivity 4.62
- DRD3 (dopamine receptor D3): biochemical pActivity 4.62
- KCNH2 (potassium voltage-gated channel subfamily H member 2): biochemical pActivity 5.89
- MAP2K1 (mitogen-activated protein kinase kinase 1): allosteric modulator, inhibitor; biochemical pActivity 9.05; drug target
- MAP2K2 (mitogen-activated protein kinase kinase 2): allosteric modulator; biochemical pActivity 6.7
- MAP2K7 (mitogen-activated protein kinase kinase 7): allosteric modulator; biochemical pActivity 5.0
- OPRM1 (opioid receptor mu 1): biochemical pActivity 6.57
- SLC6A2 (solute carrier family 6 member 2): biochemical pActivity 4.77
- SLC6A3 (solute carrier family 6 member 3): biochemical pActivity 5.14
- SLC6A4 (solute carrier family 6 member 4): biochemical pActivity 5.11
- TBXA2R (thromboxane A2 receptor): cellular pActivity 4.75
